Organism: Homo sapiens
Source: miEAA, miRTarBase mature

microRNAs (4):
- hsa-miR-182-5p
- hsa-miR-183-5p
- hsa-miR-218-5p
- hsa-miR-34a-5p

microRNA set: UBP1
